microRNA set: VN1R1
Species: Homo sapiens
Database: miEAA, miRTarBase mature

microRNAs (44):
- hsa-miR-6821-3p
- hsa-miR-6756-3p
- hsa-miR-6893-3p
- hsa-miR-211-5p
- hsa-miR-370-3p
- hsa-miR-6749-3p
- hsa-miR-627-3p
- hsa-miR-513a-3p
- hsa-miR-6843-3p
- hsa-miR-3187-3p
- hsa-miR-4469
- hsa-miR-1976
- hsa-miR-6790-3p
- hsa-miR-3667-3p
- hsa-miR-614
- hsa-miR-6848-3p
- hsa-miR-1470
- hsa-miR-3606-3p
- hsa-miR-4701-5p
- hsa-miR-5006-3p
- hsa-miR-660-3p
- hsa-miR-6868-3p
- hsa-miR-3124-3p
- hsa-miR-588
- hsa-miR-4799-5p
- hsa-miR-4755-5p
- hsa-miR-3663-5p
- hsa-miR-204-5p
- hsa-miR-6078
- hsa-miR-576-5p
- hsa-miR-6792-3p
- hsa-miR-3926
- hsa-miR-4446-5p
- hsa-miR-4667-3p
- hsa-miR-6131
- hsa-miR-4435
- hsa-miR-335-5p
- hsa-miR-6832-3p
- hsa-miR-6734-3p
- hsa-miR-513c-3p
- hsa-miR-4691-5p
- hsa-miR-623
- hsa-miR-548s
- hsa-miR-4263
